Disease: severe congenital neutropenia 6
Species: Rattus norvegicus
Database: Alliance of Genome Resources disease annotations
Description: A severe congenital neutropenia that has material basis in homozygous or compound heterozygous mutation in the JAGN1 gene on chromosome 3p25.3.
Identifier: DOID:0112134
Synonyms: autosomal recessive severe congenital neutropenia due to JAGN1 deficiency; SCN6; severe congenital neutropenia 6, autosomal recessive
Parent terms: is a severe congenital neutropenia; is a autosomal recessive disease
Evidence codes: IEA electronic annotation

Associated genes (1):
- Jagn1 (jagunal vesicle mediated transporter 1): implicated via orthology, IEA based on JAGN1 (Hsa)
